GATOR2 complex (GO:0061700)
Mus musculus, miEAA, GO Annotations indirect mature

microRNAs (19):
- mmu-miR-5135
- mmu-miR-24-3p
- mmu-miR-3470a
- mmu-miR-709
- mmu-miR-3473c
- mmu-miR-183-5p
- mmu-miR-665-3p
- mmu-miR-362-3p
- mmu-miR-3065-5p
- mmu-miR-324-3p
- mmu-miR-7b-5p
- mmu-miR-544-5p
- mmu-miR-342-3p
- mmu-miR-664-3p
- mmu-miR-298-5p
- mmu-miR-329-3p
- mmu-miR-343
- mmu-miR-669e-5p
- mmu-miR-377-3p
